Gene list: neural plate
Species: Danio rerio
Database: FishEnrichr library Anatomy GeneRIF
Set type: genes linked to the term through PubMed papers that mention both

Genes (79):
192346, akt1, alcamb, bmper, bptf, cdx1a, cdx4, chrd, col2a1a, dkk1b, dla, dld, dmbx1a, dmbx1b, dmd, dtnba, ebf2, egr2b, emx3, epb41l5, fgfr1a, foxd3, foxg1a, fzd7b, gbx1,
gli1, gli2a, gsk3ba, her11, her5, her8a, hes3, hoxb1b, htt, ihhb, irx1b, irx4a, irx7, kif11, lgr4, lgr6, lhx2b, lhx9, lrp5, meis1b, mib1, mmp15a, mmp15b, mycn, neurog1,
olig4, pax3a, pax6a, pou5f3, prdm1a, shha, six3a, smad2, smad3a, smad3b, snw1, sulf1, tcf7l1a, tcf7l1b, tfap2a, tgfb2, tlc, urp1, urp2, vangl2, vsx1, wnt8a, wnt9a, zic1, zic2a,
zic2b, zic3, zic4, znfl1
